# WP_METASTATIC_BRAIN_TUMOR

Organism: Homo sapiens
Source: MSigDB 2026.2.Hs, WikiPathways

Metastatic brain tumor

Members (13):
- CDC42 (cell division cycle 42)
- CDK6 (cyclin dependent kinase 6)
- E2F3 (E2F transcription factor 3)
- MIR29C (microRNA 29c)
- MIRLET7A1 (microRNA let-7a-1)
- MIRLET7C (microRNA let-7c)
- MIRLET7D (microRNA let-7d)
- MIRLET7E (microRNA let-7e)
- MIRLET7F1 (microRNA let-7f-1)
- MIRLET7G (microRNA let-7g)
- MYC (MYC proto-oncogene, bHLH transcription factor)
- PIK3R1 (phosphoinositide-3-kinase regulatory subunit 1)
- TP53 (tumor protein p53)

Exact source: WP2249
